Organism: Homo sapiens
Source: Enrichr library Virus-Host PPI P-HIPSTer 2020
Set type: human proteins that interact, or are predicted to interact, with a virus or viral protein
Resource: http://phipster.org/

Genes (57):
AP2A1 APP ARHGEF4 ATM B2M BAG3 BRCA1 CD8A CDK2 CSNK2A1 CTNNB1 EGFR ENO1 EP300 ERBB2 ERBB3 EZR FN1 GRB2 GRK2 HLA-A HSPA5 IGSF8 ITGA4 KIR3DS1
LGALS1 LILRB1 LILRB2 MSN NFKB1 NPM1 PIK3R1 PSMB6 PSMB9 RELA SFN SQSTM1 SRC STAT1 STAT3 SUMO1 SUMO2 TARS1 TERF1 TERF2 THBS1 TRIB3 TRIM21 UBC UBD
VCAM1 YWHAB YWHAE YWHAG YWHAH YWHAQ YWHAZ

Gene set: Norovirus Hu/GII-4/CGMH14/2007/TW major viral capsid protein (gene: VP1)
